Organism: Homo sapiens
Source: GenCC gene-disease validity submissions

Genes (1):
- PMP22 (peripheral myelin protein 22): moderate (autosomal dominant, Ambry Genetics); strong (autosomal dominant, Labcorp Genetics (formerly Invitae)) PMID:601097 PMID:10330345; supportive (autosomal dominant, Orphanet) PMID:20301384; strong (autosomal dominant, PanelApp Australia) PMID:32356557

Disease: Charcot-Marie-Tooth disease type 1E
Identifier: MONDO:0007311
